capitellum
Drosophila melanogaster, FlyBase phenotype annotations (phenotypic class, or the anatomical structure affected)

Bulbous, distal-most segment of the haltere.

Identifier: FBbt:00004784
Parent terms: is a appendage segment; part of haltere
Child terms with annotated genes: capitellum trichoid sensillum (1)

Genes whose perturbation gives this phenotype (9):
- ash2 (absent, small, or homeotic discs 2): ash2<6> PMID:8555105
- brm (brahma): brm<K804R.Tag:HA> PMID:9475737
- Dipr (Distal into proximal): Dipr<1> PMID:6801435
- dpp (decapentaplegic): dpp<d2> PMID:6804094; dpp<d19> PMID:6804094; dpp<hr4> PMID:6804094; 1 more
- Polr2A (RNA polymerase II subunit A): Polr2A<H1> PMID:3137121; Polr2A<H1> PMID:8321225; Polr2A<K2> PMID:8321225; 8 more
- Polr2B (RNA polymerase II subunit B): Polr2B<M39> PMID:8321225; Polr2B<Z45> PMID:8321225; Polr2B<Z43> PMID:8321225
- Polr2I (RNA polymerase II subunit I): Polr2I<Z23> PMID:1516820
- sd (scalloped): sd<ETX4> PMID:8126597
- Ubx (Ultrabithorax): Ubx<1> (somatic clone) PMID:10433837; Ubx<lac1-GAL4> PMID:16815386; Ubx<1> PMID:16815386; 2 more
